vagina atrophy
Mus musculus, Mouse Genome Informatics, Mammalian Phenotype annotations of single-gene genotypes

acquired diminution of the size of the vagina associated with wasting as from death and reabsorption of cells, diminished cellular proliferation, decreased cellular volume, pressure, ischemia, malnutrition, reduced function or malfunction, or hormonal changes

Identifier: MP:0004895
Parent terms: is a small vagina

Genes whose perturbation gives this phenotype (3):
- Fshr (follicle stimulating hormone receptor): Fshr<tm1Saco>/Fshr<tm1Saco> PMID:11089565
- Lhx9 (LIM homeobox protein 9): Lhx9<tm1Lmgd>/Lhx9<tm1Lmgd> PMID:10706291
- Prokr2 (prokineticin receptor 2): Prokr2<tm1Api>/Prokr2<tm1Api> PMID:16537498
